microRNA set: canonical Wnt signaling pathway
Species: Mus musculus
Database: miEAA, miRPathDB GO Biological process mature

microRNAs (2):
mmu-miR-291a-5p, mmu-miR-291b-5p
